Hemolysis
Rattus norvegicus, Rat Genome Database disease ontology annotations

The destruction of ERYTHROCYTES by many different causal agents such as antibodies, bacteria, chemicals, temperature, and changes in tonicity.

Identifier: DOID:9003603
Synonyms: Extravascular Hemolyses; Extravascular Hemolysis; Intravascular Hemolyses; Intravascular Hemolysis
Parent terms: is a Pathologic Processes
Child terms with annotated genes: X-linked thrombocytopenia with beta-thalassemia (1)
Evidence codes: IMP mutant phenotype; ISO sequence orthology

Genes annotated directly (10):
- Hp (haptoglobin): ISO from CTD PMID:25247420
- Il33 (interleukin 33): ISO PMID:26107423
- Sod1 (superoxide dismutase 1): ISO from CTD PMID:25247420
- C3<em1Linf>: IMP PMID:31196848
- G6pd (glucose-6-phosphate dehydrogenase): ISO from CTD PMID:5432368
- Hmox1 (heme oxygenase 1): ISO from CTD PMID:25247420
- C3 (complement C3): IMP PMID:31196848
- Gpx1 (glutathione peroxidase 1): ISO PMID:5766310
- Slc40a1 (solute carrier family 40 member 1): ISO from CTD PMID:25247420
- Atp7a (ATPase copper transporting alpha): ISO from CTD PMID:25247420

Further genes annotated to more specific terms (1):
Gata1
